Organism: Homo sapiens
Source: Harmonizome dataset DISEASES Text-mining Gene-Disease Association Evidence Scores
Set type: disease
Association: gene-disease associations from automated text-mining of biomedical literature
Measurement: association by text-mining

Genes (10):
VIP, SST, PPY, GAST, CCK, SPTA1, GCG, GIP, GHRH, CALCA

Gene set: pancreatic cholera
